# gastrin-induced gastric acid secretion

Organism: Sus scrofa
Source: Gene Ontology annotations
Aspect: biological process
Evidence codes: IEA electronic annotation

The regulated release of gastric acid induced by the interaction of gastrin with its receptor.

Genes annotated directly (1):
- KCNQ1 (potassium voltage-gated channel subfamily Q member 1): involved in, IEA

Identifier: GO:0001698
Parent terms: is a gastric acid secretion
